Organism: Homo sapiens
Source: miEAA, KEGG mature

microRNAs (463):
hsa-miR-4715-3p, hsa-miR-4766-5p, hsa-miR-5787, hsa-miR-202-3p, hsa-miR-4728-5p, hsa-miR-877-3p, hsa-miR-548aj-5p, hsa-miR-4305, hsa-miR-3617-5p, hsa-miR-1910-3p, hsa-miR-4517, hsa-miR-520h, hsa-miR-6812-3p, hsa-miR-4317, hsa-miR-4454, hsa-miR-3194-5p, hsa-let-7e-5p, hsa-miR-5187-3p, hsa-miR-519d-3p, hsa-miR-30c-1-3p, hsa-miR-6133, hsa-miR-4257, hsa-miR-302b-3p, hsa-miR-367-5p, hsa-miR-148b-3p,
hsa-miR-4688, hsa-miR-1203, hsa-miR-7976, hsa-miR-4795-5p, hsa-miR-6843-3p, hsa-miR-106a-5p, hsa-miR-6735-5p, hsa-let-7g-5p, hsa-miR-6849-5p, hsa-miR-7111-3p, hsa-miR-4708-5p, hsa-miR-6864-3p, hsa-miR-4716-5p, hsa-miR-383-3p, hsa-miR-4510, hsa-miR-301a-3p, hsa-miR-342-3p, hsa-miR-3125, hsa-miR-6848-3p, hsa-miR-105-5p, hsa-miR-5196-3p, hsa-miR-6727-3p, hsa-miR-378a-5p, hsa-miR-302f, hsa-miR-1247-3p,
hsa-miR-4697-3p, hsa-miR-873-3p, hsa-miR-1183, hsa-miR-3158-5p, hsa-miR-675-5p, hsa-miR-218-5p, hsa-miR-526b-3p, hsa-miR-33b-3p, hsa-miR-520f-3p, hsa-miR-4760-5p, hsa-miR-4693-3p, hsa-miR-4675, hsa-miR-526b-5p, hsa-miR-3942-5p, hsa-miR-3187-3p, hsa-miR-485-5p, hsa-miR-302d-3p, hsa-miR-4509, hsa-miR-588, hsa-miR-1250-3p, hsa-miR-361-5p, hsa-miR-4276, hsa-miR-4739, hsa-miR-15b-5p, hsa-miR-7162-5p,
hsa-miR-7106-5p, hsa-miR-4722-5p, hsa-miR-548u, hsa-miR-3678-3p, hsa-miR-122-5p, hsa-miR-1468-3p, hsa-miR-6771-5p, hsa-miR-6879-5p, hsa-miR-1273h-5p, hsa-miR-125a-3p, hsa-miR-4695-5p, hsa-miR-1-3p, hsa-miR-4756-5p, hsa-miR-30b-3p, hsa-miR-1321, hsa-miR-4265, hsa-miR-6127, hsa-miR-519c-3p, hsa-miR-6501-3p, hsa-miR-4635, hsa-miR-7977, hsa-miR-744-3p, hsa-miR-6513-5p, hsa-miR-449a, hsa-miR-8055,
hsa-miR-525-5p, hsa-miR-4755-3p, hsa-miR-3140-5p, hsa-miR-34c-5p, hsa-miR-4793-5p, hsa-miR-4423-5p, hsa-miR-641, hsa-miR-106b-5p, hsa-miR-335-5p, hsa-miR-542-3p, hsa-miR-4492, hsa-miR-3190-5p, hsa-miR-146b-3p, hsa-miR-504-3p, hsa-miR-152-3p, hsa-miR-6863, hsa-miR-548e-5p, hsa-miR-1236-5p, hsa-miR-197-3p, hsa-miR-4524a-3p, hsa-miR-193b-5p, hsa-miR-196a-5p, hsa-miR-4466, hsa-miR-2467-3p, hsa-miR-5001-5p,
hsa-let-7a-5p, hsa-miR-548e-3p, hsa-miR-4786-5p, hsa-miR-642a-5p, hsa-miR-6825-3p, hsa-miR-219b-3p, hsa-miR-1236-3p, hsa-miR-3913-5p, hsa-miR-4656, hsa-miR-3612, hsa-miR-6746-5p, hsa-miR-423-5p, hsa-miR-513c-3p, hsa-miR-429, hsa-miR-6881-3p, hsa-miR-4537, hsa-miR-4487, hsa-miR-4524b-3p, hsa-miR-24-3p, hsa-miR-155-5p, hsa-miR-6815-5p, hsa-miR-377-5p, hsa-miR-548s, hsa-miR-421, hsa-miR-30a-3p,
hsa-miR-4430, hsa-miR-143-3p, hsa-miR-4668-3p, hsa-miR-3614-5p, hsa-miR-7847-3p, hsa-miR-6851-3p, hsa-miR-371a-5p, hsa-miR-6840-3p, hsa-miR-3160-3p, hsa-miR-3606-3p, hsa-miR-302a-3p, hsa-let-7i-5p, hsa-miR-3663-5p, hsa-miR-3064-3p, hsa-miR-4781-3p, hsa-miR-3135b, hsa-miR-6827-5p, hsa-miR-3674, hsa-miR-7160-5p, hsa-miR-4312, hsa-miR-6129, hsa-miR-762, hsa-miR-3155a, hsa-miR-17-5p, hsa-miR-6779-5p,
hsa-miR-132-3p, hsa-miR-3200-3p, hsa-miR-6886-3p, hsa-miR-519e-3p, hsa-miR-3672, hsa-miR-130b-5p, hsa-miR-33a-5p, hsa-miR-9500, hsa-miR-6785-5p, hsa-miR-6799-5p, hsa-miR-3942-3p, hsa-miR-6740-5p, hsa-miR-6849-3p, hsa-miR-148a-3p, hsa-miR-605-5p, hsa-miR-4435, hsa-miR-4744, hsa-miR-6895-5p, hsa-miR-129-5p, hsa-miR-486-3p, hsa-miR-4458, hsa-miR-3178, hsa-miR-484, hsa-miR-6512-3p, hsa-miR-8063,
hsa-miR-195-3p, hsa-miR-6790-3p, hsa-miR-23b-3p, hsa-miR-6771-3p, hsa-miR-3675-3p, hsa-miR-1224-3p, hsa-miR-4701-5p, hsa-miR-519a-3p, hsa-miR-4778-5p, hsa-miR-577, hsa-miR-6873-5p, hsa-miR-891a-3p, hsa-miR-6809-5p, hsa-miR-570-3p, hsa-miR-1244, hsa-miR-4761-3p, hsa-miR-30c-2-3p, hsa-miR-4703-5p, hsa-miR-520c-3p, hsa-miR-4701-3p, hsa-miR-4436b-3p, hsa-miR-1262, hsa-miR-5003-5p, hsa-miR-20a-3p, hsa-miR-8057,
hsa-miR-4496, hsa-miR-6082, hsa-miR-5008-5p, hsa-miR-7843-5p, hsa-miR-3613-3p, hsa-miR-520e-3p, hsa-miR-4263, hsa-miR-4523, hsa-miR-200c-3p, hsa-miR-4804-3p, hsa-miR-3180-5p, hsa-miR-548g-5p, hsa-miR-4747-3p, hsa-miR-99b-3p, hsa-miR-30a-5p, hsa-miR-3666, hsa-miR-20a-5p, hsa-miR-5091, hsa-miR-548an, hsa-miR-3926, hsa-miR-5698, hsa-miR-377-3p, hsa-miR-520a-3p, hsa-miR-1587, hsa-miR-30d-3p,
hsa-miR-373-5p, hsa-miR-1306-5p, hsa-miR-4649-3p, hsa-miR-323b-3p, hsa-miR-4295, hsa-miR-4708-3p, hsa-miR-302a-5p, hsa-miR-6499-3p, hsa-miR-450a-1-3p, hsa-miR-4765, hsa-miR-527, hsa-miR-1827, hsa-miR-4780, hsa-miR-6788-5p, hsa-miR-93-5p, hsa-miR-6088, hsa-miR-3183, hsa-miR-33b-5p, hsa-miR-5586-5p, hsa-miR-6865-5p, hsa-miR-6807-5p, hsa-miR-6724-5p, hsa-miR-130a-3p, hsa-miR-6801-5p, hsa-miR-372-3p,
hsa-miR-4296, hsa-miR-373-3p, hsa-miR-520g-3p, hsa-miR-4322, hsa-miR-3620-5p, hsa-miR-5690, hsa-miR-3689a-3p, hsa-miR-296-5p, hsa-miR-519b-3p, hsa-miR-299-5p, hsa-miR-6859-5p, hsa-miR-548aw, hsa-miR-4500, hsa-miR-4425, hsa-miR-320a-3p, hsa-miR-3122, hsa-miR-4723-3p, hsa-miR-4799-5p, hsa-miR-8485, hsa-miR-3681-5p, hsa-miR-6892-3p, hsa-miR-520a-5p, hsa-miR-3184-5p, hsa-miR-548f-3p, hsa-miR-516a-3p,
hsa-miR-3130-3p, hsa-miR-6773-5p, hsa-miR-339-5p, hsa-miR-6501-5p, hsa-miR-6086, hsa-miR-20b-5p, hsa-miR-423-3p, hsa-miR-6883-5p, hsa-miR-515-3p, hsa-miR-4530, hsa-miR-16-5p, hsa-miR-548v, hsa-miR-186-5p, hsa-miR-4726-5p, hsa-miR-6124, hsa-miR-6721-5p, hsa-miR-802, hsa-miR-26b-5p, hsa-miR-4311, hsa-miR-513b-5p, hsa-miR-4709-3p, hsa-miR-887-5p, hsa-miR-4770, hsa-miR-3916, hsa-miR-30e-3p,
hsa-miR-548f-5p, hsa-miR-16-2-3p, hsa-miR-1283, hsa-miR-503-5p, hsa-miR-215-5p, hsa-miR-6792-3p, hsa-miR-3175, hsa-miR-6077, hsa-miR-3147, hsa-miR-4741, hsa-miR-19a-3p, hsa-miR-6829-5p, hsa-miR-3910, hsa-miR-4768-3p, hsa-miR-548x-5p, hsa-miR-548l, hsa-miR-3652, hsa-miR-769-3p, hsa-miR-544a, hsa-miR-3155b, hsa-miR-4754, hsa-miR-455-3p, hsa-miR-558, hsa-miR-128-3p, hsa-miR-766-3p,
hsa-miR-362-3p, hsa-miR-578, hsa-miR-124-3p, hsa-miR-6842-3p, hsa-miR-410-3p, hsa-miR-149-3p, hsa-miR-6780a-5p, hsa-miR-3133, hsa-miR-454-3p, hsa-miR-6130, hsa-miR-3127-3p, hsa-miR-7161-5p, hsa-miR-6743-5p, hsa-miR-223-3p, hsa-miR-6515-5p, hsa-miR-3689c, hsa-miR-26a-5p, hsa-miR-4505, hsa-miR-34a-5p, hsa-miR-6736-5p, hsa-miR-548ar-3p, hsa-miR-29b-1-5p, hsa-miR-4423-3p, hsa-miR-516b-3p, hsa-miR-4753-3p,
hsa-miR-4691-3p, hsa-miR-4691-5p, hsa-miR-1291, hsa-miR-302e, hsa-miR-1228-3p, hsa-miR-19b-3p, hsa-miR-3148, hsa-miR-665, hsa-miR-8061, hsa-miR-548a-3p, hsa-miR-374b-5p, hsa-let-7b-5p, hsa-miR-6131, hsa-miR-513a-3p, hsa-miR-371b-5p, hsa-miR-4720-3p, hsa-miR-1249-5p, hsa-miR-4704-5p, hsa-miR-449b-5p, hsa-miR-4506, hsa-miR-6516-5p, hsa-miR-4267, hsa-miR-6734-3p, hsa-miR-1267, hsa-miR-4797-5p,
hsa-miR-6822-3p, hsa-miR-616-5p, hsa-miR-760, hsa-miR-374a-5p, hsa-miR-4511, hsa-miR-6769b-3p, hsa-miR-6830-5p, hsa-miR-30c-5p, hsa-miR-6884-5p, hsa-miR-7853-5p, hsa-miR-651-3p, hsa-miR-138-1-3p, hsa-miR-130b-3p, hsa-miR-5193, hsa-miR-329-3p, hsa-miR-4632-5p, hsa-miR-5739, hsa-miR-488-3p, hsa-miR-583, hsa-miR-520d-3p, hsa-miR-1289, hsa-miR-9-5p, hsa-miR-183-5p, hsa-miR-98-5p, hsa-miR-518a-5p,
hsa-miR-1182, hsa-miR-6512-5p, hsa-miR-1276, hsa-miR-372-5p, hsa-miR-4284, hsa-miR-6797-5p, hsa-miR-520b-3p, hsa-miR-10a-3p, hsa-miR-221-3p, hsa-miR-6775-3p, hsa-miR-650, hsa-miR-194-5p, hsa-miR-3689b-3p, hsa-miR-6760-5p, hsa-miR-576-5p, hsa-let-7c-5p, hsa-miR-301b-3p, hsa-miR-6502-3p, hsa-miR-4498, hsa-miR-4764-3p, hsa-miR-196b-5p, hsa-miR-200b-3p, hsa-miR-181a-5p, hsa-miR-4652-3p, hsa-miR-2276-5p,
hsa-miR-6720-5p, hsa-miR-6756-3p, hsa-let-7f-5p, hsa-miR-548az-3p, hsa-miR-6821-3p, hsa-miR-18a-3p, hsa-miR-4640-5p, hsa-miR-192-5p, hsa-let-7d-5p, hsa-miR-6511a-5p, hsa-miR-6500-3p, hsa-miR-143-5p, hsa-miR-302c-3p

microRNA set: Collecting duct acid secretion
